# box H/ACA snoRNP assembly

Organism: Saccharomyces cerevisiae S288C
Source: Gene Ontology annotations
Aspect: biological process
Evidence codes: IBA biological aspect of ancestor; IEA electronic annotation; IMP mutant phenotype; IPI physical interaction

The aggregation, arrangement and bonding together of proteins and a box H/ACA snoRNA to form a box H/ACA small nucleolar ribonucleoprotein (snoRNP) complex.

Genes annotated directly (3):
- NAF1 (RNA-binding snoRNP assembly protein): involved in, IMP PMID:12228251; IPI with SHQ1 PMID:12228251; IPI with NBP2 PMID:12228251; IPI with CBF5 PMID:12228251; 7 more
- NHP2 (snoRNA-binding protein NHP2): involved in, IMP PMID:11433018
- SHQ1 (Hsp90 cochaperone SHQ1): involved in, IMP PMID:12228251; IPI with NBP2 PMID:12228251; IPI with CBF5 PMID:12228251; IPI with NAF1 PMID:12228251; 2 more

Identifier: GO:0000493
Synonyms: box H/ACA small nucleolar ribonucleoprotein complex assembly
Parent terms: is a small nucleolar ribonucleoprotein complex assembly
